microRNA set: Nup50
Species: Mus musculus
Database: miEAA, miRTarBase mature

microRNAs (2):
- mmu-miR-324-3p
- mmu-miR-9-5p
